Organism: Homo sapiens
Source: Probes & Drugs

Targets (15):
- KDR (kinase insert domain receptor): cellular pActivity 7.64
- EGFR (epidermal growth factor receptor): cellular pActivity 6.56
- PDGFRB (platelet derived growth factor receptor beta): inhibitor; biochemical pActivity 5.69
- FGFR2 (fibroblast growth factor receptor 2): cellular pActivity 7.5
- EPHB3 (EPH receptor B3): biochemical pActivity 5.96
- MAPK1 (mitogen-activated protein kinase 1): biochemical pActivity 5.52
- EPHB6 (EPH receptor B6): inhibitor; biochemical pActivity 5.89
- FLT4 (fms related receptor tyrosine kinase 4): inhibitor; biochemical pActivity 5.93
- MAP2K5 (mitogen-activated protein kinase kinase 5): inhibitor; biochemical pActivity 5.76
- FYN (FYN proto-oncogene, Src family tyrosine kinase): biochemical pActivity 6.49
- GAK (cyclin G associated kinase): inhibitor; biochemical pActivity 6.12
- PDGFRA (platelet derived growth factor receptor alpha): cellular pActivity 7.52
- FGFR4 (fibroblast growth factor receptor 4): cellular pActivity 7.5
- FGFR1 (fibroblast growth factor receptor 1): cellular pActivity 7.5
- FGFR3 (fibroblast growth factor receptor 3): cellular pActivity 7.5

Compound: RO4383596-000
